Organism: Rattus norvegicus
Source: miEAA, miRBase Seed family mature

microRNAs (1):
rno-miR-1298

microRNA set: UCAUUCG
